Organism: Rattus norvegicus
Source: Gene Ontology annotations
Aspect: biological process
Evidence codes: ISO sequence orthology

Genes annotated directly (1):
- Nkx2-2 (NK2 homeobox 2): acts upstream of or within, ISO

GO term: ventral spinal cord interneuron fate determination
The process in which a cell becomes capable of differentiating autonomously into a ventral spinal cord interneuron regardless of its environment; upon determination, the cell fate cannot be reversed. Ventral spinal cord interneurons are cells located in the ventral portion of the spinal cord that transmit signals between sensory and motor neurons and are required for reflexive responses.
Identifier: GO:0060580
Parent terms: is a neuron fate determination; is a cell fate determination involved in pattern specification; part of ventral spinal cord interneuron fate commitment
